HP_BILATERAL_CONDUCTIVE_HEARING_IMPAIRMENT
Homo sapiens, MSigDB 2026.2.Hs, Human Phenotype Ontology

Bilateral conductive hearing impairment. A bilateral type of conductive hearing impairment. [https://orcid.org/0000-0002-0736-9199]

Exact source: HP:0008513

Members (9):
- ANKRD11 (ankyrin repeat domain 11)
- DHRS3 (dehydrogenase/reductase 3)
- EDN1 (endothelin 1)
- KMT2D (lysine methyltransferase 2D)
- NFIX (nuclear factor I X)
- NOG (noggin)
- TELO2 (telomere maintenance 2)
- TNFRSF11A (TNF receptor superfamily member 11a)
- VARS1 (valyl-tRNA synthetase 1)
